microRNA set: cytoplasmic ribonucleoprotein granule
Species: Homo sapiens
Database: miEAA, miRPathDB GO Cellular component mature

microRNAs (52):
hsa-miR-124-3p, hsa-miR-548az-3p, hsa-miR-548a-3p, hsa-miR-30a-5p, hsa-miR-649, hsa-miR-455-5p, hsa-let-7b-5p, hsa-miR-30d-5p, hsa-miR-548f-3p, hsa-miR-4795-3p, hsa-miR-21-5p, hsa-miR-615-3p, hsa-miR-152-3p, hsa-miR-5584-5p, hsa-miR-30c-5p, hsa-let-7c-5p, hsa-miR-16-5p, hsa-miR-382-3p, hsa-miR-423-5p, hsa-miR-27a-3p, hsa-miR-1296-5p, hsa-miR-30e-5p, hsa-miR-187-5p, hsa-miR-218-5p, hsa-miR-92a-3p,
hsa-miR-484, hsa-miR-652-3p, hsa-miR-548e-5p, hsa-miR-548e-3p, hsa-miR-186-5p, hsa-miR-30b-5p, hsa-let-7e-5p, hsa-miR-19a-3p, hsa-miR-99a-5p, hsa-miR-222-3p, hsa-miR-410-3p, hsa-miR-221-3p, hsa-miR-877-5p, hsa-miR-23a-3p, hsa-miR-1180-3p, hsa-miR-6750-5p, hsa-miR-3973, hsa-miR-744-5p, hsa-miR-107, hsa-miR-128-3p, hsa-miR-182-5p, hsa-miR-19b-3p, hsa-miR-6822-5p, hsa-miR-125b-5p, hsa-miR-324-5p,
hsa-miR-548ar-3p, hsa-let-7a-5p
